Disease: malignant pancreatic neoplasm
Species: Homo sapiens
Database: GenCC gene-disease validity submissions
Identifier: MONDO:0009831

Genes (7):
- CDK4 (cyclin dependent kinase 4): moderate (autosomal dominant, Genomics England PanelApp) PMID:30558719
- FANCC (FA complementation group C): limited (autosomal dominant, Ambry Genetics)
- MLH1 (mutL homolog 1): moderate (autosomal dominant, Genomics England PanelApp) PMID:30558719
- MSH2 (mutS homolog 2): moderate (autosomal dominant, Genomics England PanelApp) PMID:30558719
- MSH6 (mutS homolog 6): moderate (autosomal dominant, Genomics England PanelApp) PMID:30558719
- PMS2 (PMS1 homolog 2, mismatch repair system component): moderate (autosomal dominant, Genomics England PanelApp) PMID:30558719
- PRSS1 (serine protease 1): moderate (autosomal dominant, Genomics England PanelApp) PMID:30558719

Shown not to apply (1):
- ACVR1B (activin A receptor type 1B): no known disease relationship (unknown, Ambry Genetics)
